Organism: Homo sapiens
Source: Enrichr library Rummagene transcription factors
Set type: gene sets mined from supplementary tables of open-access papers
Resource: https://rummagene.com/

Genes (405):
A2M, ABCA1, ABCC3, ABHD17C, ACOD1, ACSL1, ACSL4, ACSL5, ADAM19, ADAM9, ADAMDEC1, ADAP2, ADGRE1, AIF1, AK4, AK4P3, ALCAM, ALOX5, ANKRD22, ANPEP, ANXA1, APLP2, AQP9, ARHGAP18, ATP13A3,
B4GALT5, BCAT1, BCL2A1, BCL6, BMAL2, BST2, C1QTNF1, C2CD4B, C5AR1, CA12, CAMK1, CASP4, CASP5, CCDC88A, CCL1, CCL18, CCL19, CCL20, CCL24, CCL3, CCL3L1, CCL3L3, CCL4, CCL4L1, CCL4L2,
CCL8, CCR1, CCR2, CD101, CD14, CD163, CD274, CD300E, CD300LB, CD36, CD38, CD52, CD69, CD80, CD84, CD86, CD9, CD93, CEMIP, CES1, CES1P1, CFB, CLEC5A, CLEC7A, CLMN,
CMPK2, CPM, CSF1R, CSF2, CSF3, CTSD, CTSH, CTSL, CTSV, CXCL1, CXCL10, CXCL11, CXCL13, CXCL16, CXCL2, CXCL3, CXCL5, CXCL6, CXCL9, CYBB, CYP1B1, CYP3A5, DDX60, DHRS9, DHX58,
DOCK5, DRAM1, DTX3L, DUSP4, DUSP5, DUSP6, EBF1, EBI3, EDN1, EIF2AK2, ELL2, ELOVL7, ENG, EPSTI1, ETS2, F3, FABP4, FABP5, FABP5P3, FAM20A, FAS, FBP1, FCGR2A, FCGR2B, FCGR2C,
FCGR3A, FCGR3B, FCN1, FCN2, FERMT2, FFAR2, FGD4, FGL2, FLT1, FMNL2, FN1, FNIP2, FOS, FPR2, FPR3, FSD1L, FUCA1, G0S2, GAPT, GAS7, GASK1B, GBP1, GBP2, GBP3, GBP4,
GBP5, GBP7, GCH1, GJB2, GK5, GLIPR1, GLUL, GPNMB, GPR84, GRAMD1A, GRK3, GZMB, GZMH, HAPLN3, HBEGF, HCAR2, HCAR3, HCK, HERC6, HEXB, HEY1, HS3ST3B1, HTRA1, ICAM1, IDO1,
IFI30, IFI35, IFI44, IFI44L, IFIH1, IFIT1, IFIT1B, IFIT2, IFIT3, IFITM1, IFITM2, IFITM3, IFNG, IFNGR1, IL10, IL12B, IL12RB2, IL13RA1, IL15RA, IL19, IL1A, IL1B, IL1R1, IL1R2, IL1RN,
IL23A, IL24, IL2RA, IL36G, IL6, INHBA, IRAK2, IRF1, ITGAE, ITGB8, JAML, KANK1, KCNJ15, KCNJ2, KCTD12, KREMEN1, LAMP3, LAP3, LGMN, LILRA1, LILRA2, LILRA3, LILRA4, LILRA6, LILRB1,
LILRB2, LILRB5, LIMK2, LPCAT2, LPL, LRIT2, LRP1, LRRK2, LTA4H, LYZ, MAFB, MAP1LC3A, MAP3K20, MARCKS, MCOLN2, MERTK, MET, MGST1, MILR1, MITF, MMP1, MMP10, MMP14, MMP3, MNDA,
MPEG1, MPP1, MPZL1, MS4A14, MSR1, MT1X, MT2A, MTF1, MX1, MX2, MYO1B, MYO1F, MYOF, NAIP, NAMPT, NBN, NCEH1, NCF2, NDP, NEFH, NFKB1, NFKBIA, NFKBIZ, NFXL1, NLRC4,
NLRP3, NMI, NPC2, NPL, NR4A3, NRP2, OAS1, OAS2, OAS3, OASL, OLR1, OR56B1, PAPSS2, PARP12, PARP14, PARP9, PDE4B, PDK4, PECAM1, PFKFB3, PGAP1, PHLDA1, PIK3AP1, PIM2, PLA2G4A,
PLAC8, PLAUR, PLD1, PLIN2, PLSCR1, PLXDC2, PMAIP1, PNPT1, PSAP, PTGES, PTGS2, PYHIN1, RCBTB2, RGS1, RHOU, RIGI, RIN2, RIPK2, RNASE1, RNASE6, RNF130, RNF144B, RNF213, RSAD2, RTP4,
S100A4, S100A9, SAMD9L, SAMSN1, SDC2, SEMA6B, SERPINA1, SERPINB2, SERPINB3, SERPINB4, SERPINB7, SERPINB9, SGPP2, SH3PXD2B, SIGLEC14, SIGLEC5, SLAMF1, SLAMF7, SLC16A6, SLC1A3, SLC25A37, SLC37A2, SLC39A8, SLC41A2, SLC7A5,
SLC7A7, SLC8A1, SLCO4A1, SMPDL3A, SNX30, SNX9, SOCS1, SOCS3, SOD2, SORL1, SORT1, SOX5, SP110, SPATS2L, ST14, STAB1, STAT1, STAT2, STK38L, STOM, STRIP2, SULF2, TAP1, TBXAS1, TFPI2,
TFRC, TGFBI, THBS1, TIAM2, TIMP2, TLR6, TM4SF1, TMEM170B, TNF, TNFAIP2, TNFAIP6, TNFRSF1B, TNFRSF21, TNFRSF9, TNFSF10, TNFSF15, TNIP1, TNIP3, TNS1, TRAF3IP2, TREM1, TXN, TYROBP, USP18, USP41P,
VCAN, VMO1, WARS1, XAF1, ZNF385A

Gene set: PMC8108288-gutjnl-2020-321731supp004.xlsx-LPS Stimulation-Gene Symbol IRF6
Study: PMC8108288
